Organism: Homo sapiens
Source: Probes & Drugs

Targets (8):
- FTL (ferritin light chain): biochemical pActivity 4.45
- HSD17B10 (hydroxysteroid 17-beta dehydrogenase 10): biochemical pActivity 4.8
- ALDH1A1 (aldehyde dehydrogenase 1 family member A1): biochemical pActivity 4.4
- TSHR (thyroid stimulating hormone receptor): biochemical pActivity 4.5
- POLB (DNA polymerase beta): biochemical pActivity 4.35
- AMPC: biochemical pActivity 5.85
- ALOX15 (arachidonate 15-lipoxygenase): biochemical pActivity 4.6
- TGR: biochemical pActivity 4.35

Compound: WAY-625531
